Organism: Caenorhabditis elegans
Source: Alliance of Genome Resources curated wild-type expression

Genes expressed here (2):
- hlh-1 (Myoblast determination protein 1 homolog): (Nematoda Life Stage, RNA in situ) PMID:7607073; (Nematoda Life Stage, immunohistochemistry) PMID:2175254
- pha-1 (F-box domain-containing protein;FTH domain-containing protein): (Nematoda Life Stage, in situ reporter) PMID:7607088

Structure: Capppap
Embryonic cell of pedigree Capppap.
Identifier: WBbt:0006429
Parent terms: is a body wall muscle cell from C lineage; is a embryonic cell; is a DML muscle
